Cell type: Enteroendocrine cells, Intestine
Species: Drosophila melanogaster
Database: singleCellBase
Papers: The Cellular Diversity and Transcription Factor Code of Drosophila Enteroendocrine Cells
Tissue: Intestine

Markers, PMID 31851941 (1):
na

Markers, PMID 31851941 (1):
- na (narrow abdomen)

Markers, PMID 31851941 (1):
- na (narrow abdomen)

Markers, PMID 31851941 (1):
na

Markers, PMID 31851941 (1):
- na (narrow abdomen)
